Organism: Mus musculus
Source: MSigDB 2026.2.Mm, GO biological process

Members (45):
- Adipoq (adiponectin, C1Q and collagen domain containing)
- Adipor2 (adiponectin receptor 2)
- Akt1 (Akt serine/threonine kinase 1)
- Akt2 (Akt serine/threonine kinase 2)
- Appl1 (adaptor protein, phosphotyrosine interaction, PH domain and leucine zipper containing 1)
- C1qtnf12 (C1q and tumor necrosis factor related 12)
- C1qtnf2 (C1q and tumor necrosis factor related protein 2)
- C2cd5 (C2 calcium-dependent domain containing 5)
- Capn10 (calpain 10)
- Crebl2 (cAMP responsive element binding protein-like 2)
- Erbb3 (erb-b2 receptor tyrosine kinase 3)
- Erbb4 (erb-b2 receptor tyrosine kinase 4)
- Erfe (erythroferrone)
- Fgf15 (fibroblast growth factor 15)
- Fgf21 (fibroblast growth factor 21)
- Gpc3 (glypican 3)
- Igf1 (insulin-like growth factor 1)
- Ins1 (insulin I)
- Ins2 (insulin II)
- Insr (insulin receptor)
- Irs1 (insulin receptor substrate 1)
- Irs2 (insulin receptor substrate 2)
- Itln1 (intelectin 1 (galactofuranose binding))
- Klf15 (Kruppel-like transcription factor 15)
- Mapk14 (mitogen-activated protein kinase 14)
- Mef2a (myocyte enhancer factor 2A)
- Mfn2 (mitofusin 2)
- Nfe2l2 (nuclear factor, erythroid derived 2, like 2)
- Ocln (occludin)
- Oga (O-GlcNAcase)
- Opn3 (opsin 3)
- Osbpl8 (oxysterol binding protein-like 8)
- Pou4f2 (POU domain, class 4, transcription factor 2)
- Prkcd (protein kinase C, delta)
- Prkci (protein kinase C, iota)
- Pth (parathyroid hormone)
- Ptpn11 (protein tyrosine phosphatase, non-receptor type 11)
- Rap1a (Rap1a member of RAS oncogene family)
- Rasa1 (RAS p21 protein activator 1)
- Repin1 (replication initiator 1)
- Rhoq (ras homolog family member Q)
- Rnasel (ribonuclease L (2', 5'-oligoisoadenylate synthetase-dependent))
- Slc1a2 (solute carrier family 1 (glial high affinity glutamate transporter), member 2)
- Sorbs1 (sorbin and SH3 domain containing 1)
- Tert (telomerase reverse transcriptase)

Gene list: GOBP_POSITIVE_REGULATION_OF_D_GLUCOSE_IMPORT_ACROSS_PLASMA_MEMBRANE
positive regulation of D-glucose import across plasma membrane
Exact source: GO:0046326
